co-transcriptional mRNA 3'-end processing, cleavage and polyadenylation pathway
Candida parapsilosis CDC317, Gene Ontology annotations

Any process involved in transcription termination-coupled 3' processing of RNA polymerase II mRNA transcripts by the 3' end cleavage and addition of a poly(A) tail.

Identifier: GO:0180010
Synonyms: cotranscriptional 3' processing of RNA polymerase II mRNA transcripts
Parent terms: is a mRNA 3'-end processing; is a co-transcriptional RNA 3'-end processing, cleavage and polyadenylation pathway
Aspect: biological process
Evidence codes: IEA electronic annotation

Genes annotated directly: acts upstream of or within, IEA (5):
- ESS1 (peptidylprolyl isomerase)
- CPAR2_201220 (cleavage polyadenylation factor subunit)
- CPAR2_212050 (cleavage polyadenylation factor subunit)
- CPAR2_209180 (cleavage polyadenylation factor subunit)
- CPAR2_303370 (Nrd1 complex RNA-binding subunit)
